# toll-like receptor 3 signaling pathway

Organism: Rattus norvegicus
Source: Gene Ontology annotations
Aspect: biological process
Evidence codes: IEA electronic annotation; IMP mutant phenotype; ISO sequence orthology

The series of molecular signals initiated by a ligand binding to the endolysosomal toll-like receptor 3.

Genes annotated directly (5):
- Lgals9 (galectin 9): involved in, IMP (occurs in microglial cell) PMID:25158758
- Tlr3 (toll-like receptor 3): acts upstream of or within, ISO | involved in, ISO
- Tnf (tumor necrosis factor): involved in, IMP (occurs in astrocyte; occurs in microglial cell) PMID:25158758
- Unc93b1 (unc-93B1 regulator of TLR signaling): involved in, IEA; ISO
- Tnip2 (TNFAIP3 interacting protein 2): involved in, IEA; ISO

Genes annotated directly: acts upstream of or within, ISO (4):
Rnf170, Rftn1, Irf2, Irf1

Genes annotated directly: involved in, ISO (5):
Scimp, Havcr2, Cd86, Oas1a, Ticam1

Identifier: GO:0034138
Synonyms: TLR3 signaling pathway; toll-like receptor 3 signalling pathway
Parent terms: is a endolysosomal toll-like receptor signaling pathway
